Organism: Homo sapiens
Source: Harmonizome dataset DisGeNET Gene-Disease Associations
Set type: disease
Association: gene-disease associations curated from genetic association studies
Measurement: genetic association by data aggregation from genome-wide association and other genetic association studies

Genes (44):
- AKT1 (AKT serine/threonine kinase 1)
- ARR3 (arrestin 3)
- BCL2 (BCL2 apoptosis regulator)
- BGLAP (bone gamma-carboxyglutamate protein)
- BMP2 (bone morphogenetic protein 2)
- CASR (calcium sensing receptor)
- CD274 (CD274 molecule)
- CHP1 (calcineurin like EF-hand protein 1)
- CLCN5 (Cl-/H+ antiporter 5)
- CXADR (CXADR cell adhesion molecule)
- DCTN3 (dynactin subunit 3)
- DISC1 (DISC1 scaffold protein)
- DYNC1H1 (dynein cytoplasmic 1 heavy chain 1)
- EXT1 (exostosin glycosyltransferase 1)
- EXT2 (exostosin glycosyltransferase 2)
- FGF9 (fibroblast growth factor 9)
- FGFR3 (fibroblast growth factor receptor 3)
- FN1 (fibronectin 1)
- GLI3 (GLI family zinc finger 3)
- GPC3 (glypican 3)
- HDAC4 (histone deacetylase 4)
- HPSE (heparanase)
- HSPG2 (heparan sulfate proteoglycan 2)
- IHH (Indian hedgehog signaling molecule)
- KAT6B (lysine acetyltransferase 6B)
- KCNH1 (potassium voltage-gated channel subfamily H member 1)
- MT-CO2 (mitochondrially encoded cytochrome c oxidase II)
- NPRL2 (NPR2 like, GATOR1 complex subunit)
- NR1I3 (nuclear receptor subfamily 1 group I member 3)
- PCNA (proliferating cell nuclear antigen)
- PHB2 (prohibitin 2)
- PRKAR1A (protein kinase cAMP-dependent type I regulatory subunit alpha)
- PROM1 (prominin 1)
- PTGS2 (prostaglandin-endoperoxide synthase 2)
- PTHLH (parathyroid hormone like hormone)
- PTPN11 (protein tyrosine phosphatase non-receptor type 11)
- RARG (retinoic acid receptor gamma)
- SDC2 (syndecan 2)
- SPG7 (SPG7 matrix AAA peptidase subunit, paraplegin)
- SPON1 (spondin 1)
- SPP1 (secreted phosphoprotein 1)
- THEM4 (thioesterase superfamily member 4)
- TMEM94 (transmembrane protein 94)
- TRIM13 (tripartite motif containing 13)

Gene list: Cartilaginous Exostosis
Link: https://www.disgenet.org/browser/0/1/0/C0029423
